# trabecula carnea hypoplasia

Organism: Mus musculus (genes given as human orthologs)
Source: Harmonizome dataset MPO Gene-Phenotype Associations
Set type: phenotype
Association: gene-phenotype associations from phenotyping studies of knockout mice
Measurement: association by various assays depending on phenotype

underdevelopment or reduced size of the supporting bundles of muscular fibers lining the walls of the ventricles of the heart, usually due to a reduced number of cells (Mammalian Phenotype Ontology, MP_0000295)

Genes (46):
- ANKRD17 (ankyrin repeat domain 17)
- BMP10 (bone morphogenetic protein 10)
- CALR (calreticulin)
- CSNK2A1 (casein kinase 2 alpha 1)
- DLL4 (delta like canonical Notch ligand 4)
- FADD (Fas associated via death domain)
- FGF16 (fibroblast growth factor 16)
- FOXH1 (forkhead box H1)
- GRK2 (G protein-coupled receptor kinase 2)
- GYS1 (glycogen synthase 1)
- ITGAV (integrin subunit alpha V)
- JARID2 (jumonji and AT-rich interaction domain containing 2)
- JUP (junction plakoglobin)
- LATS2 (large tumor suppressor kinase 2)
- MAP3K3 (mitogen-activated protein kinase kinase kinase 3)
- MAPK7 (mitogen-activated protein kinase 7)
- MECOM (MDS1 and EVI1 complex locus)
- MED1 (mediator complex subunit 1)
- MED24 (mediator complex subunit 24)
- MEF2C (myocyte enhancer factor 2C)
- MEGF8 (multiple EGF like domains 8)
- MEN1 (menin 1)
- MOSPD3 (motile sperm domain containing 3)
- MYCN (MYCN proto-oncogene, bHLH transcription factor)
- MYL7 (myosin light chain 7)
- NCOA6 (nuclear receptor coactivator 6)
- NODAL (nodal growth differentiation factor)
- NOTCH1 (notch receptor 1)
- NRG1 (neuregulin 1)
- PDLIM3 (PDZ and LIM domain 3)
- PKP2 (plakophilin 2)
- RBP4 (retinol binding protein 4)
- RBPJ (recombination signal binding protein for immunoglobulin kappa J region)
- RXRA (retinoid X receptor alpha)
- SHC1 (SHC adaptor protein 1)
- SLC8A1 (solute carrier family 8 member A1)
- SMYD1 (SET and MYND domain containing 1)
- TEAD1 (TEA domain transcription factor 1)
- TGFB2 (transforming growth factor beta 2)
- TGFBR3 (transforming growth factor beta receptor 3)
- TTN (titin)
- TXNRD2 (thioredoxin reductase 2)
- UBP1 (upstream binding protein 1)
- WASF2 (WASP family member 2)
- WNK1 (WNK lysine deficient protein kinase 1)
- ZFP36L1 (ZFP36 like 1 zinc finger CCCH-type)

Link: http://www.informatics.jax.org/searches/Phat.cgi?id=MP:0000295
